Organism: Caenorhabditis elegans
Source: WormEnrichr library Phenotypes WormBase 2018
Set type: genes associated with a phenotype

Genes (74):
- add-1 (Adducin-related protein 1;Class II aldolase/adducin N-terminal domain-containing protein)
- B0302.5 (uncharacterized protein)
- C14B1.7 (pseudo)
- C26F1.3 (uncharacterized protein)
- C28A5.1 (Ig-like domain-containing protein)
- C28A5.2 (REJ domain-containing protein)
- cec-3 (Chromo domain-containing protein cec-3)
- cec-6 (Chromo domain-containing protein)
- cid-1 (4Fe-4S ferredoxin-type domain-containing protein)
- comt-4 (O-methyltransferase)
- csr-1 (Piwi domain-containing protein)
- egl-13 (HMG box domain-containing protein;Transcription factor egl-13)
- ekl-1 (Tudor domain-containing protein)
- F14H3.12 (non-specific serine/threonine protein kinase)
- F35C8.8 (uncharacterized protein)
- F35C8.9 (pseudo)
- F39E9.7 (pseudo)
- F43E2.1 (Poly(A) RNA polymerase mitochondrial-like central palm domain-containing protein)
- F55A4.4 (pseudo)
- gtbp-1 (Ras GTPase-activating protein-binding protein gtbp-1)
- gtnt-11 (Glycosyltransferase family 92 protein)
- hmg-20 (HMG box domain-containing protein)
- hmg-5 (HMG box-containing protein 5)
- hpl-2 (Chromobox protein homolog hpl-2)
- ima-1 (Importin subunit alpha-1)
- ima-3 (Importin subunit alpha-3)
- irld-39 (Receptor L-domain domain-containing protein)
- K04C2.8 (uncharacterized protein)
- K08F4.3 (Translocon-associated protein subunit beta)
- kbp-1 (KNL (kinetochore null) Binding Protein)
- kbp-3 (Kinetochore-binding protein 3)
- let-355 (RNA helicase)
- lsm-7 (U6 snRNA-associated Sm-like protein LSm7)
- math-33 (Ubiquitin carboxyl-terminal hydrolase 7)
- mes-4 (Histone-lysine N-methyltransferase mes-4)
- met-1 (Histone-lysine N-methyltransferase)
- mrg-1 (Mortality factor related protein 1)
- mrps-28 (Mitochondrial Ribosomal Protein, Small)
- mut-16 (MUTator)
- nlp-53 (Neuropeptide-Like Protein)
- noca-1 (Non-centrosomal microtubule array protein 1)
- nrde-4 (ANK_REP_REGION domain-containing protein)
- nspb-1 (Nematode Specific Peptide family, group B)
- nspb-2 (Nematode Specific Peptide family, group B)
- nspb-3 (Nematode Specific Peptide family, group B)
- nspb-4 (Nematode Specific Peptide family, group B)
- nspb-5 (Nematode Specific Peptide family, group B)
- nucl-1 (Nucleolin homolog 1)
- pgl-1 (Guanyl-specific ribonuclease pgl-1)
- ppw-2 (Piwi domain-containing protein)
- qns-1 (Glutamine-dependent NAD(+) synthetase;NAD/GMP synthase domain-containing protein)
- R11G1.1 (EGF-like domain-containing protein)
- rbm-26 (C3H1-type domain-containing protein;RRM domain-containing protein)
- rde-3 (PAP-associated domain-containing protein)
- rha-1 (ATP-dependent RNA helicase A;RNA helicase)
- rnp-8 (RRM domain-containing protein)
- rpap-2 (Putative RNA polymerase II subunit B1 CTD phosphatase rpap-2)
- rplp-2.1 (Large ribosomal subunit protein P2)
- rrp-8 (Ribosomal RNA-processing protein 8)
- sas-4 (Spindle assembly abnormal protein 4)
- set-31 (SET domain-containing protein)
- smu-2 (Smu-2 suppressor of mec-8 and unc-52 protein)
- spe-10 (Palmitoyltransferase spe-10)
- srh-75 (Serpentine Receptor, class H)
- syf-3 (Pre-mRNA-splicing factor Syf1/CRNKL1-like C-terminal HAT-repeats domain-containing protein)
- T19C4.5 (GLOBIN domain-containing protein)
- T21C9.6 (Phosphoenolpyruvate synthase)
- T22D1.3 (CBS domain-containing protein;Inosine-5'-monophosphate dehydrogenase)
- T23B5.3 (C3H1-type domain-containing protein;Coiled-coil domain-containing protein)
- vha-7 (V-type proton ATPase 116 kDa subunit a 4)
- xrn-2 (5'-3' exoribonuclease 2 homolog)
- Y12A6A.1 (TPM domain-containing protein)
- Y92H12BL.1 (TRAM domain-containing protein;Threonylcarbamoyladenosine tRNA methylthiotransferase)
- zfp-2 (Zinc finger protein zfp-2)

Set: transgene induced cosuppression variant WBPhenotype:0000744
